right atrium valve
Mus musculus, Alliance of Genome Resources curated wild-type expression

Identifier: EMAPA:17327
Parent terms: part of right atrium
Child terms with annotated genes: right atrium venous valve (7)
Aspect: anatomical structure

Genes expressed here (8):
- Cxcr4 (C-X-C motif chemokine receptor 4): (TS20, RNA in situ) PMID:10479460
- Erbb3 (erb-b2 receptor tyrosine kinase 3): (TS20, RNA in situ) PMID:9342050
- Gata4 (GATA binding protein 4): (TS20, RNA in situ) PMID:15162503
- Lrrc10 (leucine rich repeat containing 10): (TS20, RNA in situ) PMID:17626279
- Nkx2-5 (NK2 homeobox 5): (TS20, RNA in situ) PMID:17626279
- Pdgfra (platelet derived growth factor receptor, alpha polypeptide): (TS20, immunohistochemistry) PMID:9199674
- Tbx20 (T-box 20): (TS20, RNA in situ) PMID:15162503
- Vcan (versican): (TS21, RNA in situ) PMID:9734475

Further genes annotated to more specific terms (6):
Vsnl1, Shox2, Pdpn, Osr1, Foxc1, Tbx3
